Hadronyche modesta: curated Gene Ontology annotations
Source: UniProt-GOA
Evidence codes: ISS sequence or structural similarity

extracellular region (cellular component, GO:0005576)
- P0DMQ4 (Lambda-hexatoxin-Hmo1d): located in, ISS
